outer ear morphogenesis
Sus scrofa, Gene Ontology annotations

The process in which the anatomical structures of the outer ear are generated and organized. The outer ear is the part of the ear external to the tympanum (eardrum). It consists of a tube (the external auditory meatus) that directs sound waves on to the tympanum, and may also include the external pinna, which extends beyond the skull.

Identifier: GO:0042473
Parent terms: is a embryonic morphogenesis; part of ear morphogenesis
Aspect: biological process
Evidence codes: IEA electronic annotation

Genes annotated directly (1):
- HOXA1 (homeobox A1): involved in, IEA
